Set: PMC4636226-pone.0141171.s004.xls-Genes Down mRNA-Unnamed 7
Species: Homo sapiens
Database: Enrichr library Rummagene signatures
Study: PMC4636226
Set type: gene sets mined from supplementary tables of open-access papers
Resource: https://rummagene.com/

Labelled down (1058):
RAE1, TCP11L2, RPF1, PITHD1, FYTTD1, RRAGA, CEBPB, PAIP2, NSA2, GADD45A, S100A9, RAB1A, MEF2D, SNU13, MTFP1, CFD, TOR1AIP1, SLC61A1, RRN3P2, NUDT16L1, DCTN6, RPS15A, RPL6, PFDN2, DNAJB9,
NUP54, PRNP, PIK3CA, ADIPOR1, NRBF2, CD59, TSFM, ITM2C, RALA, FZR1, COX7A2, FRAT2, GTF3C1, CD4, RPLP0P6, IST1, TMBIM1, RPL21, HAUS2, RAP2C, RAB14, ZNF410, RNF114, GABARAPL3, PSMG2,
TUBB4B, KDM6B, NR3C1, CD55, PLIN2, RPL31, RPL39, RANBP2, KCTD10, GTF2B, RAB8B, NDUFC2, RHOH, NTMT1, RPL27A, RAB11FIP4, JUNB, RNASEH1, CLP1, H2AX, RNF19B, DYNLT1, TSR2, ZPR1, RPL7L1,
EIF3E, PWP1, YPEL5, NDUFAF4, ZNF830, SNRPGP15, RASSF2, RPL11, ACSL3, SRGN, PHF12, JOSD1, SAMSN1, SELENOK, FBXO28, HNRNPA0, MED10, C1D, MTERF4, FOXN3, MMADHC, PRPF18, PIK3IP1, DUSP1, MRPL3,
CAMLG, RRN3, RPL29, RSL1D1, MRPL54, IFNGR1, TNIK, SGK1, STAT3, MRPL39, OST4, BCAS2, BRD1, ITGAE, FTO, JUN, TMEM167B, USP3, NFKBIB, TRAF3, DYM, ATXN7, ABI1, RPS10, PTRHD1,
PPP4R3A, CEMIP2, PNPLA8, PSMD6, STX5, RPL37AP8, RBBP6, RIT1, SNRK, FBXL14, CHMP3, CERK, TERF2, GOSR1, SELENOT, NIFK, COPS4, AK5, VPS26A, GMEB2, MAPRE1, ZC3H7A, NXT1, TGFB1, SLCO3A1,
STK17B, RPL26L1, METRNL, SLC66A2, RPS5, CRY2, KRR1, SRP68, ZNF274, ZNF362, FTL, DDX28, SNX29P2, RAPGEF6, FURIN, PARL, CHRAC1, BCLAF1, RELA, DNAJA1, ARMC8, RASSF3, TOE1, TLNRD1, ARPP19,
FHIT, VPS51, COX7C, LRIG1, S1PR1, SLC2A14, IRF1, USP10, CTDSPL2, SAP18, RPLP0, PLAA, TMEM70, ZC3H12A, HPS6, NDUFV2, SP3, HLA-DQA1, RNF125, EIF3H, RAB2A, TLE3, KPNA3, FAM107B, WDR33,
EIF1B, KAT5, CTNNB1, DHX8, RPL15, MFSD11, IREB2, GADD45B, GZMK, RPL18A, WBP11, DOCK10, CNOT8, YWHAG, NCOA3, TNRC18, SDE2, TERF2IP, LAPTM4A, ATXN1L, PPM1B, RPS27A, NIPA2, MCM6, CUL2,
LAMTOR5, PPP1R15B, ZFAND2A, METAP2, UQCRB, IL6R, UBE2J1, GSTM5, RPL30, POLR2J2, NACA, TMA7, PTMA, ELOC, POLR2M, GNAI3, ASF1A, AK3, BHLHE40, RPL34, EID2, PDP1, CHPT1, NR1D2, INPP5K,
UBE2H, BNIP2, ABHD14B, NR4A2, SLAIN1, GYG1, PDCD4, NINJ1, TMCO1, COQ8A, SIRAL2, DERL1, NDRG1, CDKN1B, OSER1, SIRT1, ARIH1, TRMO, GOLT1B, RPL22, MIMS2, CD40LG, DDX24, ECD, CYCS,
ITPKB, SNRNP27, TPRG1L, MIEF1, TMX4, SVIP, TUBA4A, MORF4L1, PSMD12, CSNK1D, MTHFD2, MAGEH1, KLF11, GPR18, LYPD3, RPS2, RBM34, SQSTM1, TOMM20, RHEB, NCOA5, SMIM26, ELMO1, SEC62, RNF6,
UBA52, PHAX, ARL4A, SIK3, EIF1AD, TXNDC11, ALKBH5, SYAP1, DLD, HAUS3, RBM38, DUSP2, UBAP1, P2RY10, WDR43, NRAS, RSL24D1, SOCS1, MAP3K8, TERF1, TDG, WDR82, CD44, IER5, EIF4E,
EVI2A, SLC3A2, KIAA1143, ANKRD39, RNF130, ZNF622, ALYREF, BTG1, CSRNP1, COX7A2P2, MPHOSPH10, SPOCK2, MPP7, ZNF317, PDCD7, DHRS3, TIMM9, EIF1, WDR20, MCPH1, EIF3K, MAP1LC3B2, SETD1B, RILPL2, GPX4,
TOMM5, SKI, CUL5, DNAJB6, MOB3A, SSBP2, GNAQ, TBC1D31, CELF2, MIDEAS, MEPCE, USP1, RPS11, SYS1, MAP1LC3B, THUMPD3, EXOSC6, MRFAP1, TADA2B, TECR, EIF4B, KDM6A, G3BP2, HSPA5, SNN,
CALM1, RPL32, RRM1, JMJD6, GSPT1, PHF3, SLC5A6, CDK16, NOP53, THAP12, RBM18, AZIN1, RAB18, KCTD2, BLOC1S6, CCDC71, RPL17, LITAF, SARAF, YTHDF3, GCC1, IGLL1, METTL21A, CSGALNACT1, RWDD1,
PTGER4, GPN1, PITPNC1, UVRAG, DDIT4, VAMP3, SYPL1, CUL3, POLR1E, VPS25, CCDC59, ZBTB35, MBD5, GYPC, PPP1CB, ITM2A, RPS21, ESD, MRPS10, ZNF735, PFDN5, CD5, RPS16, THAP7, FAM32A,
TIMM10B, DUSP16, COP1, RPL38, ZBTB10, SDF2, CAMK4, GPR132, IMPA1, POLR2D, RCL1, TFG, SELENOS, EMC3, NDE1, BRWD1, B4GALT1, SPPL3, MSRA, SH2B3, HNRNPLL, UBL3, SMU1, ALG2, TENT4B,
PPP1R16B, ZFAND3, ASNSD1, FAM161B, ING3, PYM1, CDK17, KLRB1, CARD19, FBXO33, CDKN1A, RPL5, PDS5B, SMIM12, ANXA2R, TFAM, ABHD17B, YPEL3, RO60, BCL2A1, KAT7, CDR2, YTHDF2, WTAP, TRMT10C,
MZT2B, WDR70, MTREX, SS18L2, DDX47, GAR1, ZNF722, EIF2AK3, COX4I1, KLF3, DCTN4, NDEL1, NDUFC2-KCTD14, ISG20L2, TMED7-TICAM2, CD74, MTMR14, FBXO34, RGS2, APP, ADNP2, PRPF38A, MRPS18A, ADI1, YTHDF1,
PLEKHA2, KCNQ1, FAM168B, USE1, TM2D2, ELOA, SFXN1, DDX6, PHRF1, HBP1, CCDC28A, WDR89, IRF2BP1, ATG16L1, EEF1D, SYF2, GATA3, TMEM245, PPP6C, RPL19, NENF, SNRPD2, SRPRB, OTULINL, FBXL3,
MZT2A, RPL37A, SNX29, SDCBP, RPL36A, MGAT4A, UBE2N, MED28, GABPB1, COX17, JADE1, TBC1D15, A1BG, ARF4, KANSL2, POLR2J3, ZNF506, CHMP2B, MED13L, RAB21, ATP6V0C, ARHGAP5, RHOF, TM2D3, CREM,
NSMCE3, DCUN1D5, AAR2, PIK3R1, SLA, UBE2B, DIS3, RGS1, COMMD5, DNAJA2, DHX40, ZNF644, YWHAZ, HERPUD1, GPR183, SMAD7, CTR9, VPS37B, HSPA9, ZFP36, MIS12, RPS20, SPRING1, EIF3M, IL16,
RFC1, DNTTIP2, ALKBH7, RPS7, MOB4, ZFR, RPS12, RPL9, TMEM263, MXD4, LRBA, MRPL53, RNF7, BBX, RPL27, GTF2A2, TOMM70, MUL1, FOSL2, PRKCB, PRKY, CCDC47, CYB5R3, RPL10A, PDE4D,
PET100, BLOC1S4, ZNF486, DENND10P1, CTSH, DDX21, CHIC2, RSBN1, DAZAP2, RPL26, SNRPG, EIF4A3, MAX, MTSS1, PPP2CA, COG3, RAB35, ORAI2, SEC14L2, RPL36AL, UMAD1, BZW1, SLBP, NGRN, PAFAH1B2,
STRAP, RACK1, NRF1, FASN, S100B, MTMR6, RPL8, YIPF5, SIVA1, SIK1, KLHL24, HLA-DRA, DCXR, CNOT7, RHNO1, SMAP2, KAT6A, PEX2, KPNA4, TMEM9, NAMPT, SLIRP, PRKX, CRKL, BTF3L4,
STARD10, MAML2, DYNLT3, BRIX1, RPL23, MPC2, RPS28, MRFAP1L1, RPL36, PPM1A, SERINC5, FCER1A, IP6K1, TGIF1, CD28, TAF7, SH3YL1, DNAJC5, PNO1, SNRPF, MRPS22, COQ10B, HLA-DQB2, RPSA, LRRC59,
RNF103-CHMP3, PSMD7, RNF139, ETF1, UBQLN1, BCL3, RPL18, ANKH, ANTXR2, DUSP11, THUMPD1, KLF16, PAF1, LEPROTL1, ZRANB1, HIVEP1, TXNDC5, MGAT5, ACBD3, FBXO7, SERINC1, EIF5, MOAP1, SLC16A3, DDX1,
KMT2E, RARA, LYSMD2, ZBTB7A, NR4A1, CRLF3, PDCL3, KRAS, ARRDC2, SUMO3, SF3A1, HIF1A, RPS15, PASK, DBF4, RPS23, ATP6V1E1, MAPK1IP1L, COMMD6, IRF2BPL, PELI1, OSBP, ALG13, DEGS1, ZDHHC7,
FBXL17, VEZF1, UBE2S, GTPBP4, TSSC4, TPM4, BNIP3L, NOB1, PFKFB3, LAPTM5, SNX2, IRF2BP2, CNOT6L, ISCA1, CSGALNACT2, ZSCAN25, BTG2, TP53BP2, CREBBP, RNF11, POLR2K, KRT10, EXOSC9, PRPF6, DUSP5,
SLC7A5, HNRNPUL1, RUNX3, PHF5A, WDR74, PGRMC2, GRWD1, THRAP3, SAP30BP, CPQ, KGD4, METTL16, KRT1, USP22, RPL37, SF3B5, WHAMM, MAP3K3, TSHZ1, UBC, CHD1, CCR4, ZNF395, CCNH, SSR2,
LRRC8C, BACH1, CCNG2, IMP3, IER2, ZNF394, EMC10, SC5D, SUMO1, OTUD1, BTF3, ADPRS, DNAJB1, GLO1, TIPARP, SRSF3, EHD4, EIF3F, MED30, MYADM, PRRC1, UBE3A, PAG1, NR1H2, CXCR3,
PPP1R8, TIMM10, VIRMA, IKZF5, GNA13, SCAF8, SMNDC1, COMMD2, HLA-DQA2, CYTIP, TMEM9B, TSN, GOLGA7, CEBPZ, PIM3, MRM3, MAGOH, RPL7, TBPL1, SBDS, GABARAPL1, BCL9L, SART3, INPP4B, SGTB,
TBC1D10A, EIF1AY, FOXP1, RNMT, SERP1, HSPA13, RGCC, TMEM185B, DPM3, SRPK2, USP12, MRPL49, ODC1, VAPA, CIRSR, SDHAF2, TGIF2, DRAM2, SLC35E1, GSTM1, AKIRIN1, ABCG1, YJU2, TYW1, PAIP1,
IGLL5, TIMM17A, MED6, TOMM22, PPP3R1, TGFBR2, S1PR4, RCHY1, SLC2A3, NFE2L2, SESN3, SPINT2, MRPL47, TSPAN18, RNF25, USP36, ADNP, EMC6, SELENOM, SNRNP40, TENT5C, FEN1, RNF41, TRAM1, KLF2,
SMC3, MIDN, APBB1, RPS4X, RPL14, CDC34, RPLP2, DEDD2, CCNI, UTP4, PER1, SH2D1A, UXT, BACH2, ICOS, PDE4B, POLR2J, CGRRF1, MAFK, DENND10, COPB1, KDM2A, GRPEL1, RAP2B, EIF3D,
FTH1, H2AJ, PTP4A1, MRPL22, TSG101, EMC7, IFRD1, RBMX2, RBM12, FBL, ELF1, KBTBD2, SLU7, CDCA4, NFU1, THRA, JCHAIN, CSNK1G3, ZC3H13, CDC42SE2, CAMTA1, CKAP4, CTDP1, ZNF679, TMEM203,
LGALS3, PJA2, TMEM204, CRYBG1, TSPYL6, METTL9, HSD17B11, RPS3, UPRT, FASTKD5, RAB30, CSNK1A1, ZBTB18, CRNKL1, BCCIP, HEBP2, ARL8B, EIF3L, LLPH, GNA12, RPS14, SAR1A, NAA50, CD83, WDR48,
EAPP, SVBP, SECISBP2L, USP38, AKAP8, SINHCAF, DPM1, TMEM50A, ATXN1, MXRA7, TMED7, MBIP, CCT4, MRPL33, RPSA2, CASK, CCDC12, SNW1, RCE1, EIF1AX, ZCCHC10, ATP2B1, CCNT1, NDUFA5, RIN3,
MLLT3, RNF4, FAM53C, RBM27, TAMALIN, PRDM2, FBXO3, CXCR4, PCIF1, SNRPB2, NDUFC1, GOLPH3, RAB43, FOXO1, CBX4, FAM177A1, SLC41A3, DERL2, TMEM127, CAMK2D, INSIG1, MALSU1, VPS4B, NUDT4, TYW1B,
RELB, RPL35A, DDX3X, UBE2NL, MED4, FRAT1, TFIP11, TMA7B, TMEM256, SIAH2, MARCHF7, RPS29, TSPYL1, JUND, MSL2, USP9X, RB1CC1, ARL4C, EEF1B2, KCTD5, CCR7, RFTN1, IRS2, OSM, SMIM15,
AMFR, GORASP2, HLA-DQB1, LRRC75A, DIABLO, RPL24, TNFAIP3, RAB5A, BAG5, GLUL, PTPN1, RPS13, FAU, LAMTOR3, CANT1, TOMM7, MXI1, MZB1, STAG1, ARF1, RHOG, UTP3, SIN3A, ARID5A, SPTY2D1,
PLK3, ZNF511, EZR, ZNF672, BBIP1, TOM1, GGPS1, RPS8
